Organism: Homo sapiens
Source: Harmonizome dataset COSMIC Cell Line Gene Mutation Profiles
Set type: cell line
Association: gene-cell line associations by mutation of gene in cell line
Measurement: gene mutation by data aggregation

Genes (674):
EP300, XIRP1, PIGT, CCDC15, MAGEC1, GGT5, WNK1, ZNF230, TANK, SLC8A2, KCNA3, FXYD6, TROAP, FBP1, CCDC54, SIGLEC9, SLCO6A1, NSUN5, EIF4G1, RHO, ZCCHC2, RLF, DNAH5, MDGA2, GLI1,
ATP10A, IQCE, RBL2, KCNS3, COL11A1, METTL18, GPR15, SUSD2, TANGO6, GRM8, EP400, C4BPB, KLHL9, MORN1, DACH1, PIP5K1B, ZNF254, MYO5C, IQSEC3, PGS1, PDGFRA, CHRNG, ELFN2, OR2T33, CORO2B,
ASB15, INSC, CLCN7, RB1, ATG4C, AHDC1, NAGA, AAK1, TAFA2, LIPG, SELL, ASCC3, CCM2, ADAMTS3, KCNQ3, NEUROD4, CA9, TDRD12, FAR2, TOPORS, LHX8, CLIP3, ACKR3, NUB1, ZNF629,
F11R, ANO3, IFT38, DDX23, OR4C13, CD163L1, PPP1CA, NEK1, PCDHA8, CAPN10, PTPRH, ZNF791, KMT2C, DIRC1, RNF207, DENND1B, HTR3D, UNK, EGR4, SETD1A, PAPPA2, GBF1, PAMR1, WDR7, CTSC,
APLNR, ACAD11, TENT5D, RP1, ASPM, PTPRD, TTN, CTNNA2, PRMT6, MS4A1, HRNR, CDH9, LTB4R2, GSAP, KRT72, TENT5A, PHACTR3, ATAD3A, GALNT8, IGLL1, DNAH11, RGS9, CCDC80, SAMD9L, RAD54B,
OR2T5, RAB17, PCDH10, STK11IP, FCRL2, MTSS1, AGTR2, NPVF, SFRP2, FLG2, DIAPH3, PPP1R3D, CDH10, KANSL2, KCNQ2, PLXNA4, CA10, THBS2, SCN10A, PHC1, CFAP74, TBC1D2, CNGA3, KCNK13, BCAS3,
OR4N2, CNTNAP2, MGAM, MAP7, NID1, WNK3, LRRC7, KLK2, DNAH2, ZNF214, ATP2A1, SHC2, TLX1, NAE1, PRAME, SHBG, WDFY4, D2HGDH, CRHR1, MAGEB6, PLIN2, OR10A4, ZNF577, STRN4, PABPC1,
RNF111, SYNE1, DNAH10, CHTOP, JMJD8, STAC2, SYNJ2, RYR2, SGSM2, OBP2A, PLEKHG5, EXPH5, CAPN9, PDC, OR52E6, NTNG1, ZNF544, GRIN2A, STXBP5L, DSC2, RSPH6A, DMRTB1, NHSL3, PDZRN4, ZNF831,
RPE65, OXCT1, KANSL3, F5, GCDH, KIAA0319, YME1L1, CBLN2, CD2, CCDC87, AK5, CENPO, KBTBD3, FPR2, BRINP3, ZNF491, KLRD1, FAM151B, TNK2, UBXN10, SLC17A3, TBL3, SMARCA2, KIAA1755, DDX59,
CCDC175, SIRPB1, SVEP1, HOXA2, HHATL, ZDBF2, GRIA1, POLDIP3, POU4F2, OR56A3, TFAP2D, TMEM132C, ADGRG4, ZNF697, ALOXE3, ABHD15, ZNF433, RYR1, AKAP3, PTPRC, LEPR, CSMD3, HTR5A, XRCC6, SLC44A5,
YLPM1, ASXL1, CHD2, RBMXL3, PSMB5, STOML3, TMEM150A, PDCD1, AMER3, ADAD2, LILRB3, USP25, PGLYRP4, ZNF880, LILRA6, KCNT1, LRCH2, CR2, FGF13, MYH8, ZNF135, HFM1, RBPMS2, TP53, RYR3,
PKDREJ, ARHGAP17, ATAD3B, MRGPRX2, SLITRK3, RIN3, CRYGS, XPO6, MS4A5, HMGN4, HSPG2, PCDHGB6, HERC6, EBF1, AFG1L, HDAC9, INSRR, PLEKHM1, SSTR4, EYS, MANEAL, SKOR1, ATP13A5, GLG1, ZNF133,
CCT2, CSK, EGF, CHRD, ABCC4, ALPK2, GAK, HERC5, MROH2B, ACTR1B, FSIP2, PKHD1L1, CNTNAP4, SVIL, ITGA7, SLC26A10P, OLFM4, GPATCH1, CHRNA1, SLC5A6, CCDC141, CD200R1L, OR1B1, LSM1, OR2T12,
MME, TRDN, SLC4A5, CDCA2, IGSF1, LRP1B, SLC35F4, OR5D3, PTOV1, OR4K1, DLG1, ZC3H6, TAFA5, PCCA, CEP170B, NAV1, OR52H1, BTBD2, PCDH11X, GRIN3B, REG3G, IGHV1OR21-1, CAVIN2, OTOF, DOCK3,
LAMA2, FCGBP, STX19, TRIM54, TRIM58, OR5B3, NDN, MTUS1, COL6A5, MRPS2, GRPR, FBXO10, KLHL4, HYDIN, KLHL34, XPA, OR51D1, TMEM132D, EPRS1, NLRP3, COL25A1, EPPK1, DCHS1, COL5A2, TPO,
TMEM131, TLE2, DTNBP1, ASB11, OR4D6, CNTN2, GBP2, ADGRA1, ZDHHC8, KCNIP3, CYP4A11, AGTPBP1, CD300LD, NETO1, TRIOBP, PLAGL2, GCNT3, TONSL, SCUBE1, SLC39A7, PRAM1, HLA-A, TRIM16L, SALL1, TTYH2,
CPVL, ACSM5, FN1, CHRM2, HEXA, LY6E, CD300A, DPY19L1, ROR1, MYO3B, CSF1R, FBN3, HSD3B7, SNX31, HNF1A, NRXN1, STAT5A, KCNH6, EXO5, ARHGAP32, LRRIQ1, MGA, CENPF, CTPS1, SLC38A12,
MAPK8IP3, HNF4A, CDCA7, FHL5, NINL, ASAP2, DBR1, ELANE, TMC8, CDHR5, ADGRA3, NT5C1B, TG, PHC1P1, KHK, OR5K1, PARP12, PRR12, CAMK2A, RAB11FIP1, TOPBP1, ABCC10, MUC19, TNFRSF8, B9D2,
COL24A1, DMBT1, CHSY3, FLG, ST18, SGPP1, NME7, PITPNM1, MYORG, KIAA1671, ERC1, PNISR, CHPF2, RASGRP1, YIPF7, TMEM82, NOTCH3, PRKCSH, ABCC3, CCDC146, SCN7A, SPATA31B1P, FSCB, ADCY2, DHX32,
COL6A3, ADAM17, CPA1, FRYL, BAHCC1, ADAMTS18, ADAMTS17, CSNK1A1L, BOLL, TULP3, HGS, BTNL3, TST, MBD3L1, ZSCAN1, HNF4G, ACTRT2, OR1J4, PLEKHH1, SURF6, WT1, POTEI, HS3ST4, FAM135B, ASB8,
ZNF317, ZNF536, ADGB, ZNF649, ROBO2, ZNF695, RC3H1, VIM, LIG4, MUC3B, GPR45, RAB40B, POP1, CEACAM21, CDH7, TRPM3, IQCN, QRICH2, ATP6V0D2, NLGN2, AMPD3, CENPI, PLA1A, OR2B11, TTL,
SPATA6, KLF15, ATP13A1, SRPX, NCOA7, PMS2P1, OR10A7, ZSCAN5C, SGIP1, ESRRG, FAM171B, WDR6, PCIF1, DCLK3, RSAD1, ADAMTS16, PLPPR2, OR4M1, ARHGAP45, SLC22A12, MMS22L, PRG2, CD244, TBCD, ICA1,
INPPL1, ERCC3, SNRPA, SLAMF6, SPHKAP, BRCA2, ZP2, MXRA5, APBB1, FZD6, NMS, CERCAM, ANO5, MPO, F13A1, ZNF250, TRIM48, GRM5, ORC3, H1-6, SPDYA, CCT4, EPHX4, KRIT1, ZNRF3,
SCAND3, MUC4, SPTA1, MSH4, MYO7B, SULF2, BRD10, MAP2K1, NPAS3, PLTP, ME3, SLX4, EXOC4, VCAN, ZFHX4, HELZ, OR6F1, SYT16, SLC39A9, ZFP57, SOX5, TRPS1, DBH, LRRC20, FRG2C,
FSHR, VIRMA, MYO18B, CEP170, CACNA1F, TRIM41, SDSL, CARD6, APCDD1, ANK2, ACTL9, SMG8, RGPD1, DLG2, SNX19, NBEAL2, AKIP1, DTWD2, CLIP4, MARCHF1, SRMS, BCLAF1, WDR17, OR4A16, MAGEA12,
MBTPS1, RIBC1, FNIP1, MET, ZYG11A, CARD9, MUC3A, SH3YL1, ZNF329, PLEKHG3, RTN1, ACAD10, BCOR, ADAM18, ANKRD30A, SMAD9, MROH7, MADCAM1, ENPP1, SLC22A1, H1-4, ADAMTS2, OR2D2, CCDC88C, LY75,
PTPRN2, SCN2A, MAP2, INPP5J, GSN, STYXL2, CRIPT, LAIR1, PCDHA2, MYO10, DEFB121, CHN1, CADM2, TRHDE, AMDHD2, ZIM2, SLC7A6, VPS13D, NECAB2, DDHD1, USH2A, SULT1C2, TANC1, LRP2

Gene set: COR-L321
cell line derived from -666 (Catalogue of Somatic Mutations In Cancer)
